Organism: Homo sapiens
Source: Human Phenotype Ontology gene annotations

Genes with this phenotype in their diseases (1):
- C9 (complement C9): complement component 9 deficiency (OMIM:613825)

Phenotype: Decreased circulating complement C9 concentration
Concentration of the complement component C9 in the blood circulation below the lower limit of normal.
Identifier: HP:0012308
Synonyms: Decreased serum C9; Decreased serum complement C9
Parent terms: is a Decreased circulating terminal complement component concentration
